# chemoattractant activity involved in axon guidance

Organism: Bos taurus
Source: Gene Ontology annotations
Aspect: molecular function
Evidence codes: IEA electronic annotation

Any chemoattractant activity that is involved in axon guidance.

Genes annotated directly (1):
- WNT5A (Wnt family member 5A): enables, IEA

Identifier: GO:1902379
Synonyms: chemoattractant activity involved in axon pathfinding
Parent terms: is a chemoattractant activity
